# PMC4252624 F6

Organism: Homo sapiens
Source: Enrichr library PFOCR Pathways 2023
Set type: genes read from a pathway figure of a published paper
Resource: https://pfocr.wikipathways.org/

Genes (17):
- AR (androgen receptor)
- C1R (complement C1r)
- C1RA
- C1RB
- C1S (complement C1s)
- C1S1
- C1S2
- C2 (complement C2)
- C3 (complement C3)
- C4A (complement C4A (Chido/Rodgers blood group))
- C4B (complement C4B (Chido/Rodgers blood group))
- C5 (complement C5)
- C6 (complement C6)
- C7 (complement C7)
- C8A (complement C8 alpha chain)
- C9 (complement C9)
- TCN1 (transcobalamin 1)

Study: PMC4252624
